Organism: Mus musculus
Source: DoRothEA
Confidence scale: A (highest, curated) to E (lowest, predicted from motifs or co-expression)

Confidence C, negative mode of regulation (1):
- Pten (phosphatase and tensin homolog)

Confidence C, positive mode of regulation (59):
Ampd3, Ankrd44, Arhgef3, Asap1, Bcat1, Casp8, Cblb, Cdk17, Cep85l, Cr2, Cxcr4, Dpysl2, Fam167a, Fcer2a, Fchsd2, Fmnl2, Fndc3b, Gas7, Gna12, Gpatch2l, Gpcpd1, Gsn, Hes1, Hes5, Hey1,
Hey2, Heyl, Ifngr1, Il16, Inpp4a, Irf8, Lims1, Lpp, Lyst, Marchf1, Mknk2, Nfkb1, Nin, Nsmce2, Numb, Pag1, Pex5l, Pik3ap1, Pip4k2a, Plec, Pmaip1, Rfx3, Runx1, Sema4d, Sh3kbp1,
Sipa1l1, Slc12a8, Snx25, Tcf4, Thada, Tnip1, Wipf1, Wwtr1, Zbtb38

Transcription factor: Rbpj (recombination signal binding protein for immunoglobulin kappa J region)
